EGF/cyclinD1 Signaling in Acquired Middle Ear Cholesteatoma
Homo sapiens, Enrichr library Elsevier Pathway Collection

Set type: genes taking part in a curated pathway
Resource: http://www.transgene.ru/disease-pathways/

Genes (11):
EGFR, SHC1, NFKBIA, GRB2, CCND1, AKT1, GAB1, CDKN1A, EGF, PDPK1, ERBB3
